# MXD3 (MAX dimerization protein 3)

Organism: Homo sapiens
Source: ChEA3 tissue library, circulatory
Content: genes co-expressed with the factor in samples of this tissue

Co-expressed genes (300):
CHTF18, TACC3, NUDT8, LIG1, H1-10, GTSE1, KHK, KIFC1, TYMS, PSRC1, CENPA, TROAP, PLK1, DTYMK, DYNC2I2, PKN3, TUFM, CDCA3, SAPCD2, AURKB, POC1A, CDC25C, PAQR4, KIF22, RABL6,
SPAG5, MCM7, MSH5-SAPCD1, TK1, TELO2, MGME1, PHF19, PIF1, PMF1, RHNO1, CMTM3, KIF4A, CDCA8, SLC37A4, H2AX, REEP4, CDC20, GMNN, ASF1B, RPS2, SNRPA, ALYREF, UNG, DDX11, AURKA,
NUP85, FBXO43, SUV39H1, OIP5, SNRPB, CDKN3, ESPL1, SLC29A2, INCENP, FBL, PIMREG, FOXM1, DUT, ENSA, NASP, MCM5, PCBD1, MRPL11, MVK, CDT1, HMG20B, FANCA, KIF18B, ARHGAP33, DUS1L,
POLD1, RMI2, RCC1, UBALD2, MND1, HMCES, RPA1, SMARCB1, TEDC2, UBE2C, DBF4B, PCNA, SRRT, RRM2, SIVA1, INTS11, TPX2, DMAP1, SACK1D, HJURP, WRAP53, FANCG, RPS21, NUF2, NTHL1,
FOXRED1, RAC3, PAFAH1B3, GINS2, SLC25A10, TARBP2, YJU2, FO538757.1, CENPH, NCAPD2, NDUFS6, FN3KRP, BIRC5, CHAF1A, DCXR, CDK11B, CIT, CDC45, ACD, DDX12P, PKMYT1, SAC3D1, RFC2, RUSC1, RPL13,
PROCA1, CDCA5, BUB1, BCL2L12, NHERF1, RNASEH2A, PRXL2B, HAUS1, ZWINT, ATP5MC1P4, NAPRT, MTG1, TMEM106C, MTFP1, ILF3, PSMC5, PRELID1, RP11-22B23.1, CDCA4, RALY, EZH2, CCHCR1, DDX54, CNTROB, DNAJC9,
DTNBP1, E2F1, GOT2, SPOUT1, RANBP1, SSRP1, UBE2I, CCNB2, DCTPP1, PPP2R5D, MVD, DEPDC1B, CAPG, BRAT1, CCNB1, TUBB4B, TAF6L, NDC80, UBAC1, WDR62, TIMELESS, ACTR5, KIF2C, MYBL2, RAPGEF3,
NELFB, CD320, WRAP73, TEAD4, FBXL6, SARS2, MRPS2, EWSR1, ZFYVE19, TRIP13, TCOF1, NUDC, IDH3B, DSN1, TRIM28, ISYNA1, UBTF, PTTG1, NHP2, NSMCE4A, MRPL38, DNTTIP1, RECQL4, STMN1, BUB1B,
ATP6V0E2, NAA10, SAE1, PRPSAP1, NCAPG2, LSM2, AC006014.8, WASHC1, NABP2, CIAPIN1, CFL1, SMARCD1, TMEM109, TONSL, CXXC1, WDR5, SHMT1, C21orf58, GRK2, PRPF6, NEK2, CPSF4, TTK, PQBP1, ARF5,
SLC25A5, CDKN2C, URM1, E2F4, GUSB, TEDC1, PPP5C, MRPS34, PUF60, MCM3, TCF19, TRAIP, SNRNP25, PPP1CA, TSEN54, GAS2L1, NUP62, TUBG1, RAD51, NSDHL, CDC6, MCM6, CEP85, PA2G4, CCNF,
PRPF19, NRGN, ORC1, RP11-423H2.1, PRC1, CD40, ADCK5, ADISSP, NCAPD3, PPIA, CEP131, MKI67, NCAPH2, SRSF2, EMC8, RPS16, HNRNPAB, C6orf136, MCM2, LRRC45, POLA2, JPT1, RP11-551L14.8, VPS28, PSMA7,
HMGN2, MRPS26, ZACN, LSM4, GPKOW, GPS2, DISP3, ADM5, CHCHD1, LAMTOR4, PBK, SSTR5, EXOSC10, UBE2S, NCAPH, DAZAP1, COX5A, SMPD4, PARD6A, PAXX, RPUSD1, TRAP1, RNPS1, DNLZ, DDX39A
